GO0051225 spindle assembly
Homo sapiens, miEAA, miRWalk GO mature

microRNAs (77):
- hsa-let-7a-5p
- hsa-let-7b-5p
- hsa-let-7c-5p
- hsa-let-7d
- hsa-let-7d-5p
- hsa-let-7e-5p
- hsa-miR-1-3p
- hsa-miR-101-3p
- hsa-miR-103a-3p
- hsa-miR-106b-5p
- hsa-miR-107
- hsa-miR-10a-5p
- hsa-miR-10b-5p
- hsa-miR-1180-3p
- hsa-miR-1226-3p
- hsa-miR-124-3p
- hsa-miR-125b-5p
- hsa-miR-128-3p
- hsa-miR-1301-3p
- hsa-miR-1307-3p
- hsa-miR-130a-3p
- hsa-miR-130b-3p
- hsa-miR-149-5p
- hsa-miR-154-5p
- hsa-miR-15a-5p
- hsa-miR-16-5p
- hsa-miR-17-3p
- hsa-miR-17-5p
- hsa-miR-183-5p
- hsa-miR-185-5p
- hsa-miR-186-5p
- hsa-miR-18a-3p
- hsa-miR-18a-5p
- hsa-miR-192-5p
- hsa-miR-193b-3p
- hsa-miR-196a-5p
- hsa-miR-196b-5p
- hsa-miR-20a-5p
- hsa-miR-215-5p
- hsa-miR-221-3p
- hsa-miR-222-3p
- hsa-miR-24-3p
- hsa-miR-25-3p
- hsa-miR-26b-5p
- hsa-miR-27b-3p
- hsa-miR-296-3p
- hsa-miR-29a-3p
- hsa-miR-29c-3p
- hsa-miR-301a-3p
- hsa-miR-30a-5p
- hsa-miR-320a-3p
- hsa-miR-320b
- hsa-miR-320c
- hsa-miR-324-3p
- hsa-miR-324-5p
- hsa-miR-330-3p
- hsa-miR-331-3p
- hsa-miR-340-5p
- hsa-miR-365a-3p
- hsa-miR-374a-5p
- hsa-miR-423-3p
- hsa-miR-423-5p
- hsa-miR-425-5p
- hsa-miR-484
- hsa-miR-505-3p
- hsa-miR-519a-3p
- hsa-miR-590-3p
- hsa-miR-615-3p
- hsa-miR-708-5p
- hsa-miR-744-5p
- hsa-miR-877-5p
- hsa-miR-92a-1-5p
- hsa-miR-92a-3p
- hsa-miR-93-5p
- hsa-miR-935
- hsa-miR-941
- hsa-miR-98-5p
